Gene list: NCIH2122-lung
Species: Homo sapiens
Database: Enrichr library Achilles fitness
Set type: genes whose shRNA knockdown changes the fitness of a cancer cell line more than in other lines
Resource: http://www.broadinstitute.org/achilles

Fitness increased (65):
AASDHPPT, ACTR2, AP3S1, APC, APOA5, ARHGAP15, ARNT, CD200R1, CD72, CHRNB2, CLEC3B, CRK, CSF1, CUL3, D2HGDH, DCP1B, DNAJC6, EIF4A3, ENPP2, EPB41, EPX, F2, GPA33, HNRNPA1, HNRNPA1P10,
HYAL1, ITGAV, KCMF1, LBP, MAN2A1, MAPK14, MRPL38, NAA20, NDUFS1, NRIP3, OR1E1, OR8G5, PHOX2A, PKM, PKN3, PPFIA3, PRMT6, PTPN1, PTPN11, RABIF, RAP1B, RNPEP, SBNO1, SEM1, SIRPA,
SNAPC2, TAF11, TAF13, TAS2R5, TCEA3, TCF20, TMED10, TOX2, TRIM63, UFC1, ZNF420, ZNF443, ZNF773, ZNF799, ZNF93

Fitness decreased (123):
RAC3, ABCB5, CYP2B6, CNOT7, PSME1, TFAP4, GUCY1A2, ZNF124, IMPDH2, PSMB6, DLST, ACP7, PMS2, ABCA7, CLDN14, SHLD2P1, ETV7, FERMT1, TCN2, RASL10B, PRPF38A, BST2, CACNA1I, RHCE, RASL11B,
STX4, TMOD4, SLC5A9, PPP1R9A, SLC35E2B, PADI3, SLC4A7, KLK15, DBH, ADSL, CTNNB1, SPATS2L, RPS25, JOSD1, SCYL3, FCGR2B, EPRS1, SLCO4A1, RAB33A, NAA15, RAB31, ARF4, RAB6B, TOPBP1, ARID1A,
GSTP1, LOC93432, SEC24B, PSMB1, AKR1C3, TNP1, CACNB4, KRT3, MAN2B2, LARS1, PPIH, PTBP3, SLIT2, UTP4, YWHAB, HTRA4, FOXA1, SHLD2, SORCS3, PAFAH1B1, ZNF91, DIAPH2, USP7, SYCP2L, LTBP4,
PLXNA4, PCDH15, DNASE2B, MYL12B, SHLD2P3, C5, SPR, OR51F2, ITGA9, EIF4G1, MICA, CACNA2D4, MARCO, ATP8B1, RYR1, PGAP1, PSMA7, FBXL20, SMARCA4, DGCR2, GLS, SCN2A, CCT5, HSDL2, NUTF2,
PRDX6, MARF1, BCAS2, USP9X, EGLN2, HLA-DQB2, EHBP1, POLDIP3, MDM4, AP2S1, KCNK10, CASP8AP2, RALBP1, PAQR3, CTR9, SULT4A1, SLC23A1, MED28, BRIP1, MED30, PEDS1, SMU1, HRG
